PD230264
Homo sapiens, Probes & Drugs

Targets (6):
- FFP: biochemical pActivity 4.85
- GPR55 (G protein-coupled receptor 55): biochemical pActivity 5.66
- KMT2A (lysine methyltransferase 2A): biochemical pActivity 5.25
- MEN1 (menin 1): biochemical pActivity 5.25
- RORC (RAR related orphan receptor C): biochemical pActivity 4.8
- TSHR (thyroid stimulating hormone receptor): biochemical pActivity 4.9
